Organism: Xenopus laevis
Source: Gene Ontology annotations
Aspect: cellular component
Evidence codes: IEA electronic annotation

Genes annotated directly (2):
- gtf2f2.S: part of, IEA
- gtf2f2.L: part of, IEA

GO term: transcription factor TFIIF complex
A general transcription initiation factor which in humans consists of a heterodimer of an alpha and a beta subunit. Helps recruit RNA polymerase II to the initiation complex and promotes translation elongation.
Identifier: GO:0005674
Parent terms: is a RNA polymerase II transcription regulator complex; part of RNA polymerase II, holoenzyme
